Disease: autosomal dominant intellectual developmental disorder 54
Species: Homo sapiens
Database: Rat Genome Database disease ontology annotations
Description: An autosomal dominant intellectual developmental disorder that has material basis in heterozygous mutation in the CAMK2B gene on chromosome 7p13.
Identifier: DOID:0080230
Synonyms: autosomal dominant mental retardation 54; CAMK2B-RELATED CONDITION; INTELLECTUAL DISABILITY, AUTOSOMAL DOMINANT 54; MRD54
Parent terms: is a autosomal dominant intellectual developmental disorder
Evidence codes: IAGP association of genotype and phenotype

Genes annotated directly (1):
- CAMK2B (calcium/calmodulin dependent protein kinase II beta): IAGP from ClinVar; IAGP from OMIM; IAGP from ClinVar PMID:25741868; 1 more
